# mantle zone of r6BM

Organism: Mus musculus
Source: Enrichr library Allen Brain Atlas
Set type: genes expressed above or below the brain average in a brain structure
Resource: http://www.brain-map.org/

Up-regulated or higher (301):
Adamtsl2 Isoc1 Zfp503 Cdhr3 Stard10 Nhlrc2 Gjb1 Pkmyt1 Pdlim2 Ermp1 Upk1b Acad8 Btd Nlrc5 Or10j5 C2ORF72 Ninl Actr5 Plcd4 Ofd1 Ctrl Irf7 Ppox Fabp5 Srprb
Snx5 Polm Xcl1 Gtse1 Or13a1 Spryd4 Slc22a13 Adamts6 Galm Rhag Rbm44 Ctrc Or52d1 Taf13 Slc25a31 Acot8 TAS2R41 M6pr Shd Pdcl3 Or4q3 Rbks Enkur Agbl2 Bap1
Allc Tmem17 Hcrtr1 Igf1 Dnlz Pex14 Aldh16a1 Kif13b Nox1 Snrpd3 Mast4 Alx1 Avl9 Otx1 Pla2g6 Utp15 Mnat1 Pnpo Cdc25a Nme5 Gmps Zfp3 Angptl1 TTC30A Ncoa4
Bivm Prpf4 Aurkb Nlrc4 ZNF438 Klf2 Cyth2 Lrrc27 Ppp1r14b Arg1 Krt40 Lctl Fcf1 Dnajc5b Zfp639 Sfrp2 Pou2af3 Sell C9ORF85 Runx1 Galntl5 Card9 Or51d1 Sfn Pon3
Serpina11 H1f8 Pcdhga2 Tmprss7 Tm7sf2 Aqp9 Wwp2 Tph2 Hpx Klhl15 Manea Hmmr Lipa Snx6 Gpr37 Frs3 Fam124b Agpat3 Smpdl3a Hoxd10 Rgs2 Ngfr Pdgfrl Grem2 Mkks
Palb2 C10ORF11 G2e3 Cldn22 Mbtps2 Rchy1 Hlx Cdkn2b B3gnt8 Hoxb13 Cacng1 Thtpa C11ORF94 Rasa2 Nodal Wnt2b Dnajb7 Syt4 Gfral Dcaf4 Elf4 Impg1 Myl12b Fbxl7 Pyy
Sumo3 Ptpn18 Traf5 Dnase1 Spats1 Anln Aknad1 Baz2b Zdhhc12 Minpp1 Pilrb1 Zc3h6 Emd Mpp4 Or2b11 Snrpd2 Abcc2 Cnga4 Rufy4 Tmco1 Yipf2 Fan1 Rfx6 C12ORF65 Cd83
Hcrtr2 Lmx1b Otor Nxph2 Exog Nudt15 Folr2 Bcl10 Mpzl2 Fgf15 Hmox1 Psma8 Myh7 Zfp641 Tigd4 Edil3 Cysltr1 Clybl Armcx5 Acads Mrgprx2 Utp3 Zfx Adamts10 Myom3
Oasl2 Lrp2bp Tfpi Zscan29 Thumpd2 Atg5 Efhd1 Kiss1 Trim55 Slc38a4 Edem1 Ankrd55 Chsy1 Taar6 C4ORF22 Pgrmc2 Nod2 Prss56 CHST6 Slc36a4 TAS2R7 Gpr45 Naa50 Ankrd35 Fggy
Bdkrb2 Tshr Ccdc61 Gcat Ppip5k2 Gja8 Aicda Kcnj16 Cop1 Tshz2 ERVFRD-1 Mybphl Pycr2 Ccr4 Apeh Zfp341 Pcdhga11 Zfp2 Zcwpw1 Mlxipl Dtd1 Tmem54 Artn Sgpp1 Wnt7a
Sfrp4 Tssc4 Fam135a Antkmt Cnmd Zfhx4 Apcs Sord Gngt1 Snx22 Nt5c Pdzk1 Med8 Elovl1 Ccdc127 Wdr18 Lysmd3 Otos Galnt1 Zc3h12c Spint4 Tnni3 Scnn1g Frrs1 Qprt
Rel Esyt1 Capza3 Sox5 Dsc2 Rnf115 Msto1 Mgp Traf3 Micos10 Gabra6 Ckap2l Gcsh Ocm Eif4a3 Dppa4 Itgad Cstb Nedd1 Ubqln3 Itga11 Tspan32 Ankrd28 Slc2a2 Nfam1
Emilin3

Down-regulated or lower (300):
Abhd13, Ablim3, Ace2, Acot2, Agap2, Agpat1, Ankrd45, Ankrd7, Anpep, Araf, Arhgap45, Arhgdib, Arl13b, Armc5, Atp4b, Barhl1, Baz1b, Bhmt, Bicdl2, C11ORF54, C15ORF43, C16ORF46, C17ORF53, C19ORF70, C1ORF111,
C1qa, C1rl, C2cd2l, C2ORF49, C2ORF80, C4ORF29, C7ORF31, C9ORF78, Casz1, Cbx4, Ccdc17, Ccdc68, Ccnb3, Ccnl2, Cd47, Cdc42se1, Cdhr5, Cdx1, Celf2, Celf3, Cenpc1, Cenpe, Cenph, Chrng, Chst3,
Chtf8, Cib4, Cidea, Cited2, Clrn1, Copb1, Cpt1b, Cryz, Csf3, Ctps2, Ctxn1, CXORF57, Cybrd1, Dab2, Dapl1, Dbf4, Dchs1, Dclre1b, Ddx18, Ddx46, Dimt1, Dkc1, Dlgap5, Dlk2, Dmrt1,
Dnai2, Dnajb5, Doc2b, Drd3, Egr1, Emilin1, Eng, Exoc3l2, Fabp7, Fam32a, Fbxl12, Fbxl14, Fbxl20, Fbxo30, Fcmr, Fcna, Fgfbp1, Flt3l, Fmod, Fosb, Foxi3, Foxs1, Ftsj1, Gapdhs, Gas7,
Gatd1, Gdpd2, Gfra2, Gga1, Galt, Gja4, Glra3, Gpr156, Gpr39, Guca1a, Guca2b, Hdgfl3, Hdhd5, Hdx, Hebp1, Hipk1, Hrh3, Hs2st1, Hs3st3a1, Hsd11b2, Htr7, Htra3, Hvcn1, Icam4, Ifrd1,
Igfbp5, Igsf6, Igsf9, Il17f, Il23a, Itgal, Itk, Itm2a, Itm2c, Kbtbd4, Kcnip3, Kcns2, Kctd13, KIAA1324, Kif11, Lactb2, Leng8, Lgals3, Lhfpl4, Lilra5, Lipm, LOC390937, Loxl1, Lrrc2, Lrrc66,
Lsm11, Ltbp4, Lyl1, Malt1, Map3k15, Map3k5, Mapk7, Mboat2, Mc2r, Mmd, Mmp13, Morn4, Moxd1, Mpig6b, Mpp3, Mprip, Mpv17l2, Mrc1, Mrpl14, Mrpl38, Myom1, Narf, Nat14, Nckap1l, Ndc80,
Necap2, Nek11, Neurod2, Nherf1, Nkapl, Nkd1, Nnat, Or1l8, P4ha3, Pank3, Paqr3, Pcdh20, Pcdh8, Pcdha7, Pcdhga9, Pcsk5, Pdk1, Pdlim4, Pdxp, Pdyn, Pdzd4, Piga, Pigl, Pigs, Pik3r6,
Pirb, Pla2g2f, Plxnb2, Polr3f, Pomgnt1, Pou1f1, Ppp1r3c, Prdm16, Prkcg, Prkg1, Prm3, Pros1, Psmb8, Psmc3ip, Qrfpr, Rac3, Rai2, Rangrf, Rapgefl1, Rassf10, Rbm12, Rgs9, Rnf25, Rnf5, Rsl24d1,
Rtbdn, Rxfp2, Rxfp3, S100a8, Sack1a, Saxo2, Scn3a, Sdc3, Sdhaf4, Sike1, Six2, Slc12a9, Slc2a9, Slc30a2, Slc39a4, Slc4a1ap, Slc7a11, Sorcs2, Sox30, Srsf11, Sstr1, St8sia2, Stk32b, Stx11, Stxbp2,
Sugp2, Synpr, Sys1, Syt1, Taf8, Tbx19, Tcea1, Tdg, Tes, Tesk2, Tex101, Thbs1, Tm9sf1, Tmem150a, Tmem167, Tmem179b, Tmem213, Tmem86a, Tmie, Tnfaip8l2, Tnfrsf13c, Tnfrsf1a, TPD52L3, Trim60, Troap,
Trp53i11, Ttyh1, Txndc12, U2af2, Unc13b, Usp30, Ust, Utp23, Vav3, Wdr64, Wfdc5, Wipi1, Xrcc1, Yipf7, Zc3h12a, Zc3h12d, Zc3h18, Zcchc24, Zfp14, Zfp335, Zfp629, Zgpat, Zhx3, Zmat1, ZNF777
